# MP_DECREASED_CELLULAR_RESPONSE_TO_RADIATION

Organism: Mus musculus
Source: MSigDB 2026.2.Mm, Mammalian Phenotype Ontology

increase in the dose of radiation required to induce cellular changes or reduction in the severity of cellular changes induced by radiation

Members (27):
- Ptpn6 (protein tyrosine phosphatase, non-receptor type 6)
- Ddb2 (damage specific DNA binding protein 2)
- Rad51d (RAD51 paralog D)
- Pmaip1 (phorbol-12-myristate-13-acetate-induced protein 1)
- H1f2 (H1.2 linker histone, cluster member)
- Perp (PERP, TP53 apoptosis effector)
- Ip6k2 (inositol hexaphosphate kinase 2)
- Hells (helicase, lymphoid specific)
- Per2 (period circadian clock 2)
- Trp63 (transformation related protein 63)
- Stk38 (serine/threonine kinase 38)
- Chek2 (checkpoint kinase 2)
- Nbn (nibrin)
- Cul9 (cullin 9)
- Tnfrsf10b (tumor necrosis factor receptor superfamily, member 10b)
- Atm (ataxia telangiectasia mutated)
- Map2k6 (mitogen-activated protein kinase kinase 6)
- Hint1 (histidine triad nucleotide binding protein 1)
- Mdm4 (MDM4 regulator of p53)
- Trp53 (transformation related protein 53)
- Dino (damage induced long noncoding RNA)
- Mdm2 (MDM2 proto-oncogene)
- Casp9 (caspase 9)
- Gpx1 (glutathione peroxidase 1)
- Mre11a (MRE11A homolog A, double strand break repair nuclease)
- Cycs (cytochrome c, somatic)
- Bbc3 (BCL2 binding component 3)

Exact source: MP:0014819
